Organism: Candida albicans SC5314
Source: Gene Ontology annotations
Aspect: molecular function
Evidence codes: IBA biological aspect of ancestor

Genes annotated directly (1):
- CAALFM_C102090CA (uncharacterized protein): enables, IBA

GO term: RNA lariat debranching enzyme activator activity
Binds to and increases the activity of an RNA lariat debranching enzyme.
Identifier: GO:0061632
Parent terms: is a ribonuclease activator activity
